# MSaaap

Organism: Caenorhabditis elegans
Source: WormBase anatomy annotations

embryonic cell

Genes expressed here (6):
- pha-4 (Defective pharyngeal development protein 4): WBPaper00040986; WBPaper00003134
- elt-6 (Transcription factor elt-6): WBPaper00004833
- hlh-2 (Helix-loop-helix protein hlh-2): WBPaper00002826
- egl-18 (Putative transcription factor egl-18): WBPaper00004833
- med-1 (GATA-type domain-containing protein): WBPaper00004636
- egl-43 (Zinc finger protein egl-43): WBPaper00044190

Genes expressed here: WBPaper00040986 (29):
alr-1, B0310.2, C25D7.10, ceh-36, die-1, dsl-1, egl-27, eor-1, F16B12.6, gadr-1, glp-1, hmg-1.2, isw-1, lin-13, mep-1, mml-1, moe-3, myrf-2, nfyb-1, nhr-2, pbrm-1, pes-1, ref-2, saeg-2, sdz-38,
sma-9, sup-37, swsn-7, T22C8.3

Identifier: WBbt:0006160
Parent terms: is a embryonic cell
